Organism: Homo sapiens
Source: miEAA, NPInter precursor

microRNAs (1):
hsa-mir-99b

microRNA set: EIF4A3
